cataract 40
Danio rerio, Alliance of Genome Resources disease annotations

A cataract that has material basis in mutation in the NHS gene on chromosome Xp22.

Identifier: DOID:0110272
Synonyms: CATARACT 40 WITH OR WITHOUT MICROCORNEA; cataract 40, X-linked; Cataract, total congenital with posterior sutural opacities in Heterozygotes; CCT; congenital cataract with microcornea or slight microphthalmia; CTRCT40
Parent terms: is a X-linked monogenic disease; is a microphthalmia; is a cataract
Evidence codes: IEA electronic annotation

Associated genes (2):
- nhsa (Nance-Horan syndrome a (congenital cataracts and dental anomalies)): implicated via orthology, IEA based on NHS (Hsa)
- nhsb (Nance-Horan syndrome b (congenital cataracts and dental anomalies)): implicated via orthology, IEA based on NHS (Hsa)
